Organism: Aspergillus nidulans FGSC A4
Source: Gene Ontology annotations
Aspect: biological process
Evidence codes: IEA electronic annotation

Genes annotated directly (1):
- ANIA_08874 (dynamin-related GTPase DNM1): involved in, IEA

GO term: vacuole fission
The division of a vacuole within a cell to form two or more separate vacuoles.
Identifier: GO:0140572
Parent terms: is a organelle fission
